Organism: Xenopus tropicalis
Source: Gene Ontology annotations
Aspect: biological process
Evidence codes: IBA biological aspect of ancestor; ISS sequence or structural similarity

Genes annotated directly (3):
- dnaaf11 (dynein axonemal assembly factor 11): acts upstream of or within, ISS
- ift122 (intraflagellar transport 122): acts upstream of or within, ISS | involved in, IBA
- ift56 (intraflagellar transport 56): acts upstream of or within, ISS

Genes annotated directly: involved in, IBA (12):
bbs4, tulp2, wdr35, bbs1, ift20, tulp3, fam149b1, arl6, tub, ttc21b, tulp1, ttc21a

Further genes annotated to more specific terms (9):
pcare, XB5813854, arl13b, tctn1, ankrd24, cc2d2a, tctn2, tmem107, arl13a

GO term: protein localization to cilium
A process in which a protein is transported to, or maintained in, a location within a cilium.
Identifier: GO:0061512
Parent terms: is a protein localization to organelle
Child terms with annotated genes: protein localization to non-motile cilium (3); protein localization to motile cilium (1); protein localization to ciliary membrane (2); protein localization to ciliary inversin compartment (2); protein localization to ciliary transition zone (4)
